Compound: PD229285
Species: Homo sapiens
Database: Probes & Drugs

Targets (12):
- ALDH1A1 (aldehyde dehydrogenase 1 family member A1): biochemical pActivity 5.1
- FFP: biochemical pActivity 4.3
- GAA (alpha glucosidase): biochemical pActivity 4.68
- KDM4E (lysine demethylase 4E): biochemical pActivity 4.5
- KMT2A (lysine methyltransferase 2A): biochemical pActivity 5.1
- LMNA (lamin A/C): biochemical pActivity 7.95
- MAPT (microtubule associated protein tau): biochemical pActivity 4.8
- MEN1 (menin 1): biochemical pActivity 5.1
- TGR: biochemical pActivity 5.0
- TNNC1 (troponin C1, slow skeletal and cardiac type): biochemical pActivity 5.43
- TNNI3 (troponin I3, cardiac type): biochemical pActivity 5.43
- TNNT2 (troponin T2, cardiac type): biochemical pActivity 5.43
